microRNA set: flagellated sperm motility (GO:0030317)
Species: Mus musculus
Database: miEAA, GO Annotations indirect mature

microRNAs (74):
mmu-let-7b-5p, mmu-miR-1199-5p, mmu-miR-122-5p, mmu-miR-124-3p, mmu-miR-128-3p, mmu-miR-129-5p, mmu-miR-130a-3p, mmu-miR-130b-3p, mmu-miR-136-5p, mmu-miR-148a-3p, mmu-miR-148b-3p, mmu-miR-149-5p, mmu-miR-152-3p, mmu-miR-15a-5p, mmu-miR-17-5p, mmu-miR-181a-5p, mmu-miR-1839-5p, mmu-miR-1843b-5p, mmu-miR-190a-5p, mmu-miR-1946b, mmu-miR-1968-5p, mmu-miR-19a-3p, mmu-miR-19b-3p, mmu-miR-204-5p, mmu-miR-208a-5p,
mmu-miR-211-5p, mmu-miR-212-5p, mmu-miR-26a-5p, mmu-miR-298-5p, mmu-miR-301a-3p, mmu-miR-301b-3p, mmu-miR-3082-3p, mmu-miR-31-5p, mmu-miR-3102-3p, mmu-miR-3102-5p, mmu-miR-324-3p, mmu-miR-329-3p, mmu-miR-340-5p, mmu-miR-342-3p, mmu-miR-34b-5p, mmu-miR-3572-3p, mmu-miR-362-3p, mmu-miR-362-5p, mmu-miR-3971, mmu-miR-432, mmu-miR-434-3p, mmu-miR-452-5p, mmu-miR-466f-3p, mmu-miR-466i-3p, mmu-miR-466q,
mmu-miR-467f, mmu-miR-490-5p, mmu-miR-5123, mmu-miR-5135, mmu-miR-539-5p, mmu-miR-541-5p, mmu-miR-546, mmu-miR-590-3p, mmu-miR-669c-3p, mmu-miR-669m-3p, mmu-miR-672-3p, mmu-miR-677-5p, mmu-miR-692, mmu-miR-693-3p, mmu-miR-6955-3p, mmu-miR-706, mmu-miR-709, mmu-miR-741-3p, mmu-miR-758-3p, mmu-miR-760-5p, mmu-miR-7b-5p, mmu-miR-804, mmu-miR-8111, mmu-miR-96-5p
